Organism: Homo sapiens
Source: Rat Genome Database disease ontology annotations
Evidence codes: ISO sequence orthology

Genes annotated directly (1):
- FCGR3A (Fc gamma receptor IIIa): ISO PMID:20589683

Disease: Temporomandibular Joint Dysfunction Syndrome
A symptom complex consisting of pain, muscle tenderness, clicking in the joint, and limitation or alteration of mandibular movement. The symptoms are subjective and manifested primarily in the masticatory muscles rather than the temporomandibular joint itself. Etiologic factors are uncertain but include occlusal dysharmony and psychophysiologic factors.
Identifier: DOID:9009008
Synonyms: Costen's Syndrome; Costens Syndrome; Costen Syndrome; Myofascial Pain Dysfunction Syndrome, Temporomandibular Joint; Temporomandibular Joint Syndrome; TMJ Syndrome
Parent terms: is a syndrome; is a myofascial pain syndrome; is a Temporomandibular Joint Disorders
